negative regulation of protein kinase C signaling
Sus scrofa, Gene Ontology annotations

Any process that decreases the frequency, rate, or extent of a series of reactions, mediated by the intracellular serine/threonine kinase protein kinase C, which occurs as a result of a single trigger reaction or compound.

Identifier: GO:0090038
Parent terms: is a regulation of protein kinase C signaling; is a negative regulation of intracellular signal transduction
Regulates: negatively regulates protein kinase C signaling
Aspect: biological process
Evidence codes: IEA electronic annotation

Genes annotated directly (1):
- HSPB1 (heat shock protein family B (small) member 1): involved in, IEA
